Gene list: Atypical lipodystrophy
Species: Homo sapiens
Database: Enrichr library Rare Diseases GeneRIF ARCHS4 Predictions
Set type: genes associated with a disease
Resource: https://www.ncbi.nlm.nih.gov/gene/about-generif

Genes (200):
ABL1, ACTN1, ACTN4, ADAM15, ADAM9, ADRM1, AKT1S1, ANKRD52, ANLN, ANXA11, ANXA2, ANXA5, AP2M1, ATAD3A, BLTP2, BSG, CALR, CAPN1, CAPN2, CAPNS1, CAV2, CAVIN1, CAVIN3, CCND1, CD151,
CDC37, CDC42EP1, CENPB, CEP55, CFL1, CHPF2, CLIC4, CLUH, CNOT12, COLGALT1, COPG1, CRIM1, CRTAP, DAP, DDX54, DHX37, DRAP1, E2F1, EHD2, EHD4, EIF3B, EIF4G1, EIF4H, EIF5A, EIF6,
EMD, EMP3, EPHA2, ERF, ESYT1, ETF1, FAM120A, FKBP1A, FLII, FLNA, FOSL1, FRMD6, GALNT2, GANAB, GAS6, GCN1, GIPC1, GNG12, HDGF, HDLBP, HM13, HMGA1, HNRNPL, ICMT, IGFBP6,
INCENP, INF2, INTS1, IRAK1, ITGA3, ITGB1, ITGB5, ITPR3, KIFC1, KIRREL1, KLF16, LAMC1, LASP1, LDHA, LGALS1, LGALS3BP, LMNA, LMNB2, LONP1, LOXL2, LRRC59, MET, MGAT4B, MMP14, MOGS,
MYBBP1A, MYDGF, MYH9, MYO1C, MYOF, NACC1, NCLN, NDST1, NELFB, NIBAN2, NOC2L, NT5E, NUCB1, P4HB, PALM2AKAP2, PARVA, PDIA4, PDLIM7, PES1, PFKP, PFN1, PHF19, PHLDA2, PIEZO1, PKM,
PLCB3, PLIN3, PLOD1, PLOD3, PLP2, POFUT1, PPIB, PPP1R14B, PRKCSH, PRSS23, PSMD2, PSMD3, PTBP1, PVR, PXN, RAB1B, RAB34, RAB35, RAB5C, RANGAP1, RARG, RBM42, RER1, RHOC, RNH1,
RPN1, RPS6KA4, RRAS, S100A10, S100A16, S100A6, SCAF1, SDF4, SEC61A1, SERPINH1, SHC1, SLC16A3, SLC1A5, SLC39A13, SLC39A7, SLC4A2, SLC52A2, SNRPB, STEAP3, STIP1, SURF4, SYDE1, SZRD1, TAGLN2, TAP2,
TAX1BP3, TCF19, TFDP1, TK1, TLN1, TMED9, TMEM109, TNFRSF12A, TPD52L2, TPM4, TRAF7, TRAM2, TRIM28, TRIP6, TSPAN4, TSPO, TUBB4B, TUBB6, U2AF2, UPF1, VARS1, VCP, VEGFC, WDR1, ZDHHC5
